Gene list: PMC4310697 F4
Species: Homo sapiens
Database: Enrichr library PFOCR Pathways 2023
Study: PMC4310697
Set type: genes read from a pathway figure of a published paper
Resource: https://pfocr.wikipathways.org/

Genes (12):
- CARD9 (caspase recruitment domain family member 9)
- IK (IK cytokine)
- IRF3 (interferon regulatory factor 3)
- MYD88 (MYD88 innate immune signal transduction adaptor)
- SYK (spleen associated tyrosine kinase)
- TIRAP (TIR domain containing adaptor protein)
- TLR2 (toll like receptor 2)
- TLR3 (toll like receptor 3)
- TLR4 (toll like receptor 4)
- TLR6 (toll like receptor 6)
- TRAF3 (TNF receptor associated factor 3)
- TRAF6 (TNF receptor associated factor 6)
